Relations of Homo sapiens ATP1B3 in curated interaction databases, through Pathway Commons

ATP1B3 interacts with ABCA3 (BioGRID) [PMID 26186194]; ABHD3 (BioGRID) [PMID 26186194]; ACAA2 (BioGRID) [PMID 26344197]; ACACA (BioGRID) [PMID 24981860]; ACAT1 (BioGRID) [PMID 26344197]; ACE2 (BioGRID) [PMID 34709727, 36584595]; ADRB2 (BioGRID) [PMID 23798571]; AHCY (IntAct) [PMID 28877994]; ALG9 (IntAct/BioGRID) [PMID 26186194, 28514442, 33961781]; ANP32B (BioGRID) [PMID 26344197]; ARL6IP5 (IntAct/BioGRID) [PMID 26186194, 28514442, 33961781]; ARMC8 (BioGRID) [PMID 29911972]; ATP12A (IntAct/BioGRID) [PMID 26186194, 28514442, 33961781]; ATP1A1 (BioGRID) [PMID 26344197, 35271311]; ATP1A3 (BioGRID) [PMID 26344197, 33961781]; ATP5PB (BioGRID) [PMID 26344197]; ATP5PF (BioGRID) [PMID 24981860]; ATP6V0D1 (BioGRID) [PMID 26344197]; ATP6V1E1 (BioGRID) [PMID 26344197]; BAALC (BioGRID) [PMID 26050649]; BACE2 (IntAct/BioGRID) [PMID 26186194, 28514442, 33961781]; BARD1 (BioGRID) [PMID 22990118]; BIRC3 (BioGRID) [PMID 30948266]; BPNT2 (IntAct/BioGRID) [PMID 26186194, 28514442]; BRCA1 (BioGRID) [PMID 22990118].
ATP1B3 interacts with BSG (BioGRID) [PMID 34709727]; BTN2A2 (IntAct/BioGRID) [PMID 26186194, 28514442, 33961781]; CANX (IntAct/BioGRID) [PMID 29568061, 33961781, 35271311]; CCDC47 (BioGRID) [PMID 35271311]; CD81 (IntAct) [PMID 32900848]; CD9 (IntAct) [PMID 26686862]; CDC42 (BioGRID) [PMID 31871319]; CFTR (IntAct) [PMID 36012204]; CGRRF1 (IntAct/BioGRID) [PMID 28514442, 33961781]; CHPF2 (BioGRID) [PMID 33961781]; CLEC4E (BioGRID) [PMID 34709727]; CNTNAP1 (BioGRID) [PMID 30792309]; COQ8A (IntAct/BioGRID) [PMID 32707033]; COX5A (BioGRID) [PMID 24981860]; CPT2 (BioGRID) [PMID 26344197]; CTBP1 (IntAct) [PMID 31041561]; CTTN (IntAct) [PMID 28877994]; CTXN3 (IntAct/BioGRID) [PMID 32296183]; CYB5B (BioGRID) [PMID 26344197, 31536960]; CYC1 (BioGRID) [PMID 26344197]; CYP2S1 (BioGRID) [PMID 33961781]; DLD (BioGRID) [PMID 26344197]; DNAJC5 (BioGRID) [PMID 33957083]; DPP4 (BioGRID) [PMID 34709727]; E2F4 (BioGRID) [PMID 35253629].
ATP1B3 interacts with EEF2 (BioGRID) [PMID 26344197]; EFNB1 (IntAct/BioGRID) [PMID 26186194, 28514442, 33961781]; EGFR (BioGRID) [PMID 35384245]; EGLN3 (BioGRID) [PMID 26972000]; EMC1 (IntAct/BioGRID) [PMID 26186194, 28514442, 33961781]; EMC7 (BioGRID) [PMID 26186194]; EPB41L5 (BioGRID) [PMID 31462741]; ERBB2 (IntAct/BioGRID) [PMID 35384245]; EWSR1 (BioGRID) [PMID 24999758]; F2RL1 (BioGRID) [PMID 33961781]; FADS2 (BioGRID) [PMID 26186194]; FAM234B (BioGRID) [PMID 26186194]; FAM241A (IntAct/BioGRID) [PMID 26186194, 28514442, 33961781]; FAM241B (IntAct/BioGRID) [PMID 26186194, 28514442, 33961781]; FGFR1 (BioGRID) [PMID 35384245]; FHIP1A (IntAct) [PMID 34882091]; FURIN (BioGRID) [PMID 34709727]; G3BP1 (IntAct) [PMID 34901782]; GALNT7 (BioGRID) [PMID 26186194]; GLB1L2 (BioGRID) [PMID 26186194, 33961781]; GRN (IntAct/BioGRID) [PMID 28514442]; HLA-C (IntAct/BioGRID) [PMID 26186194, 28514442, 33961781]; HMGCR (BioGRID) [PMID 26186194, 33961781]; HSCB (IntAct) [PMID 24606901]; HSD17B10 (BioGRID) [PMID 26344197].
ATP1B3 interacts with HSPA5 (BioGRID) [PMID 33961781]; HSPA8 (BioGRID) [PMID 32687490]; IFITM3 (IntAct/BioGRID) [PMID 30833792]; IGSF8 (BioGRID) [PMID 33961781]; ITFG1 (BioGRID) [PMID 33961781]; ITGA5 (BioGRID) [PMID 26344197]; ITGA7 (IntAct/BioGRID) [PMID 26186194, 28514442, 33961781]; ITGB5 (IntAct/BioGRID) [PMID 26186194, 28514442]; KIAA2013 (BioGRID) [PMID 26186194]; LAMP1 (IntAct/BioGRID) [PMID 29568061, 34079125]; LGALS9 (BioGRID) [PMID 31995728]; LMBR1L (BioGRID) [PMID 31073040]; LNPK (IntAct/BioGRID) [PMID 26186194, 28514442, 33961781]; MANEAL (IntAct/BioGRID) [PMID 26186194, 28514442, 33961781]; MAPK6 (IntAct/BioGRID) [PMID 26972000]; MAPT (IntAct) [PMID 35063084]; MTCH1 (BioGRID) [PMID 26344197]; MTCH2 (BioGRID) [PMID 26344197]; MYH2 (BioGRID) [PMID 26344197]; NAPA (IntAct) [PMID 28877994]; NAPG (IntAct) [PMID 28877994]; NDRG1 (BioGRID) [PMID 33961781]; NDRG3 (BioGRID) [PMID 33961781]; NDUFA12 (BioGRID) [PMID 26344197]; NDUFA2 (BioGRID) [PMID 26344197].
ATP1B3 interacts with NDUFA8 (BioGRID) [PMID 26344197]; NDUFA9 (BioGRID) [PMID 26344197]; NDUFB7 (BioGRID) [PMID 26344197]; NDUFS1 (BioGRID) [PMID 26344197]; NDUFS3 (BioGRID) [PMID 26344197]; NDUFS5 (BioGRID) [PMID 26344197]; NLRP3 (BioGRID) [PMID 30653357]; NMRAL1 (BioGRID) [PMID 31796584]; NOMO1 (BioGRID) [PMID 33961781]; NPC1 (BioGRID) [PMID 33144569]; NRP1 (BioGRID) [PMID 34709727]; NRP2 (IntAct/BioGRID) [PMID 26186194, 28514442, 33961781]; NTRK3 (IntAct/BioGRID) [PMID 35384245]; OGDH (BioGRID) [PMID 26344197]; OGT (BioGRID) [PMID 32994395]; P2RY6 (IntAct/BioGRID) [PMID 30833792]; PAF1 (IntAct/BioGRID) [PMID 24981860]; PAXIP1 (BioGRID) [PMID 22990118]; PCDH20 (BioGRID) [PMID 26186194]; PCNA (IntAct) [PMID 26030842]; PEA15 (BioGRID) [PMID 24710276]; PEBP1 (IntAct/BioGRID) [PMID 31980649]; PHB1 (BioGRID) [PMID 27025967]; PHGDH (IntAct) [PMID 28877994]; PIGO (IntAct/BioGRID) [PMID 26186194, 28514442, 33961781].
ATP1B3 interacts with PLEKHA4 (BioGRID) [PMID 31091453]; PLEKHA7 (IntAct) [PMID 28877994]; PMAIP1 (BioGRID) [PMID 32913203]; POMGNT2 (BioGRID) [PMID 26186194]; POMT1 (BioGRID) [PMID 26186194]; PRKCZ (IntAct/BioGRID) [PMID 32707033]; PSMD6 (BioGRID) [PMID 26344197]; PTP4A3 (IntAct/BioGRID) [PMID 17353931]; PXYLP1 (BioGRID) [PMID 26186194]; QARS1 (BioGRID) [PMID 26344197]; RAB11A (BioGRID) [PMID 35271311]; RAB1A (BioGRID) [PMID 26344197]; RAB1B (BioGRID) [PMID 26344197]; RAC1 (BioGRID) [PMID 31871319]; RAC2 (BioGRID) [PMID 31871319]; RAC3 (BioGRID) [PMID 31871319]; RECQL4 (BioGRID) [PMID 29229926]; REEP5 (IntAct/BioGRID) [PMID 26186194, 28514442, 33961781]; RHOA (BioGRID) [PMID 31871319]; RHOB (BioGRID) [PMID 31871319]; RHOD (BioGRID) [PMID 31871319]; RHOF (BioGRID) [PMID 31871319]; RHOG (BioGRID) [PMID 31871319]; RHOH (BioGRID) [PMID 31871319]; RHOJ (BioGRID) [PMID 31871319].
ATP1B3 interacts with RHOQ (BioGRID) [PMID 31871319]; RND3 (BioGRID) [PMID 31871319]; RNF185 (BioGRID) [PMID 33961781]; RNF4 (BioGRID) [PMID 29180619]; RPL10 (BioGRID) [PMID 26344197]; RPL17 (BioGRID) [PMID 26344197]; RPL22 (BioGRID) [PMID 26344197]; RPL26 (BioGRID) [PMID 26344197]; RPL26L1 (BioGRID) [PMID 26344197]; RPL35 (BioGRID) [PMID 26344197]; RPLP2 (BioGRID) [PMID 26344197]; RPN1 (IntAct) [PMID 28877994]; RPRD1B (IntAct) [PMID 28877994]; RPS19 (BioGRID) [PMID 26344197]; RPS6KA2 (BioGRID) [PMID 31678930]; RPS8 (BioGRID) [PMID 26344197]; RPS9 (BioGRID) [PMID 26344197]; RPSA (IntAct) [PMID 28877994]; RRBP1 (IntAct) [PMID 28877994]; RSPRY1 (IntAct) [PMID 28877994]; RTN2 (IntAct/BioGRID) [PMID 26186194, 28514442]; RTN3 (BioGRID) [PMID 26344197]; RTN4 (IntAct/BioGRID) [PMID 26186194, 26344197, 28514442, 33961781]; SAFB (IntAct) [PMID 28877994]; SCARB1 (BioGRID) [PMID 26186194].
ATP1B3 interacts with SDC4 (IntAct) [PMID 28877994]; SEC13 (IntAct) [PMID 28877994]; SEC23A (IntAct) [PMID 28877994]; SEC23B (IntAct) [PMID 28877994]; SEC24C (IntAct) [PMID 28877994]; SEH1L (IntAct) [PMID 28877994]; SEMA4C (BioGRID) [PMID 26186194]; SEMA4F (BioGRID) [PMID 26186194]; SEMA7A (IntAct) [PMID 28877994]; SEPHS1 (IntAct) [PMID 28877994]; SEPTIN2 (IntAct) [PMID 28877994]; SEPTIN7 (IntAct) [PMID 28877994]; SERPINH1 (IntAct) [PMID 28877994]; SET (IntAct) [PMID 28877994]; SETD1A (IntAct) [PMID 28877994]; SF1 (IntAct) [PMID 28877994]; SFPQ (IntAct) [PMID 28877994]; SFXN1 (IntAct/BioGRID) [PMID 29568061]; SGCB (BioGRID) [PMID 33961781]; SGF29 (IntAct) [PMID 28877994]; SGTA (IntAct) [PMID 28877994]; SH3GL1 (IntAct) [PMID 28877994]; SH3KBP1 (IntAct) [PMID 28877994]; SHKBP1 (IntAct) [PMID 28877994]; SIPA1L3 (IntAct) [PMID 28877994].
ATP1B3 interacts with SLBP (IntAct) [PMID 28877994]; SLC15A3 (IntAct/BioGRID) [PMID 30833792]; SLC16A11 (IntAct) [PMID 28666119]; SLC25A28 (IntAct/BioGRID) [PMID 30833792]; SLC7A5 (BioGRID) [PMID 35271311]; SMAGP (IntAct/BioGRID) [PMID 32296183]; SMN1 (IntAct) [PMID 28877994]; SMN2 (IntAct) [PMID 28877994]; SMTN (IntAct) [PMID 28877994]; SNRNP70 (IntAct) [PMID 28877994]; SNW1 (IntAct) [PMID 28877994]; SNX27 (BioGRID) [PMID 34315543]; SNX5 (BioGRID) [PMID 35271311]; SNX9 (IntAct) [PMID 28877994]; SORBS1 (IntAct) [PMID 28877994]; SORBS2 (IntAct) [PMID 28877994]; SPINT1 (IntAct) [PMID 28877994]; SPTAN1 (IntAct) [PMID 28877994]; SPTBN1 (IntAct) [PMID 28877994]; SQSTM1 (IntAct) [PMID 28877994]; SRC (IntAct) [PMID 28877994]; SRRM2 (IntAct) [PMID 28877994]; SRRT (IntAct) [PMID 28877994]; SSR1 (IntAct) [PMID 28877994]; STOM (IntAct/BioGRID) [PMID 32296183].
ATP1B3 interacts with STOML2 (IntAct) [PMID 28877994]; STON2 (IntAct) [PMID 28877994]; SUPT5H (BioGRID) [PMID 35271311]; SYNJ2BP (BioGRID) [PMID 31536960]; TCTN2 (BioGRID) [PMID 26186194]; TGFBR3 (IntAct/BioGRID) [PMID 26186194, 28514442, 33961781]; TGOLN2 (BioGRID) [PMID 35696571]; TM9SF2 (BioGRID) [PMID 26186194, 33961781]; TM9SF4 (BioGRID) [PMID 26186194]; TMEM131L (BioGRID) [PMID 26186194, 33961781]; TMEM259 (BioGRID) [PMID 26186194, 32738194]; TMEM41B (BioGRID) [PMID 30352685]; TMEM98 (IntAct/BioGRID) [PMID 32296183]; TMPPE (IntAct/BioGRID) [PMID 26186194, 28514442, 33961781]; TMPRSS11B (BioGRID) [PMID 34709727]; TMPRSS2 (BioGRID) [PMID 34709727]; TMPRSS4 (BioGRID) [PMID 34709727]; TMX4 (IntAct/BioGRID) [PMID 28514442]; TOMM40 (BioGRID) [PMID 26344197]; TRIM14 (BioGRID) [PMID 29053956]; TRIM25 (BioGRID) [PMID 29117863]; TRIM67 (BioGRID) [PMID 36215168]; TSPAN15 (IntAct) [PMID 26686862]; TSPAN5 (IntAct) [PMID 26686862]; TUBA1A (IntAct/BioGRID) [PMID 29568061].
ATP1B3 interacts with TUBB8 (IntAct/BioGRID) [PMID 26186194, 28514442, 33961781]; TYRO3 (IntAct/BioGRID) [PMID 35384245]; UBE4A (BioGRID) [PMID 33961781]; UBQLN2 (BioGRID) [PMID 30442662]; UNC93B1 (IntAct/BioGRID) [PMID 30833792]; UPF2 (BioGRID) [PMID 15231747]; UQCRB (BioGRID) [PMID 26344197]; USP11 (BioGRID) [PMID 36490346]; USP4 (BioGRID) [PMID 23022198]; VAMP3 (BioGRID) [PMID 35271311]; VDAC1 (BioGRID) [PMID 24981860, 26344197]; VDAC2 (BioGRID) [PMID 26344197]; VDAC3 (BioGRID) [PMID 26344197]; VIRMA (BioGRID) [PMID 29507755]; ZNF598 (BioGRID) [PMID 28685749]; ZRANB1 (BioGRID) [PMID 35944360].